Organism: Xenopus laevis
Source: Gene Ontology annotations
Aspect: molecular function
Evidence codes: IEA electronic annotation

Genes annotated directly (2):
- prorp.L (protein only RNase P catalytic subunit L homeolog): enables, IEA
- rpp21.S: enables, IEA

GO term: ribonuclease P activity
Catalysis of the endonucleolytic cleavage of RNA, removing 5' extra nucleotides from tRNA precursor.
Identifier: GO:0004526
Synonyms: RNase P; tRNA 5' leader endonuclease activity
Parent terms: is a tRNA-specific ribonuclease activity; is a RNA endonuclease activity producing 5'-phosphomonoesters, hydrolytic mechanism
